ASCL5 (achaete-scute family bHLH transcription factor 5)
Homo sapiens, ChEA3, ARCHS4 co-expression library

Content: the 300 genes whose expression follows the factor's most closely across public RNA-seq samples

Co-expressed genes (300):
FAM90A17, OR51V1, WBP1, NOS2P1, KCNA3, DDX39B, USF2, OR10AB1P, OR4C50P, UBAP2, TMEM234, CNGA2, NPM1P14, OR7G3, OR4S2, CCNL1, GJA8, SLCO3A1, EIF4A2, SETP5, KCNJ18, OR7G15P, FIGNL2, GAPDHP34, CICP2,
CSKMT, ZBTB45P1, FAM27E3, OR10J8P, NDUFS7, FLT1P1, OTOP3, NAB2, PPP1R26P2, AKR7A2P1, GABARAPL3, SHC1, NOP56, RABGGTB, LNP1, FTH1P14, CNN2P7, RPL23AP81, MRPS16P3, MAPK6P4, CUBNP2, PFN1P6, GNL3, MT1JP, SAXO1,
GOLGA8Q, OR11H4, FEM1AP4, OR2S1P, MTND4P23, OPRD1, OR4D1, CA15P2, NRTN, MSTO2P, PARP9, TMEM107, OR2S2, USP17L15, NDFIP1P1, ZNF324B, HS6ST1P1, RPL21, RCC2P6, RACK1, NOP58, GGT4P, HES7, DKC1, SLC38A6,
USP17L21, GGT7, CICP24, USP17L12, GXYLT1P6, ZMYM2, BRD7P6, REXO1L11P, IER5L, APLF, MED15P1, A3GALT2, IGHV1OR15-4, WDR82P2, PARP8, USP17L19, OR1R1, TGDS, CCAR1, INTS6L, RBMX, SNX18P26, ZNF407, CLDN25, OR10J1,
IFNWP2, TPBGL, OR4C2P, SLAMF6P1, USP17L13, ZNF815P, KRT17P3, TNFRSF10D, CCT8L2, MTND6P1, SRSF8, C1QL4, PMS2P2, WDR41, KCNQ4, KCNK12, CACNA1I, TAF1D, METTL15P3, CSPG4P10, ZXDA, OR2F1, OR52Z1, TPM3P3, RPTOR,
CAPN3, USP17L17, OR10J9P, AKT1S1, RPS15AP7, RASEF, KLF16, MED15P3, PIGPP2, H2AC21, UBAP2L, SPTLC1P1, H2BC12L, NEURL4, KDM5D, MIX23P2, SNX13, OR5AP1P, IGKV2-10, ALX3, H2BC5, OR51H1, H4C15, TMEM102, RNF157,
RPL7P9, GMPPB, OR13C7, SMG5, MEPCE, OR4A15, SHF, DUX4L52, ZBTB45P2, OR2C3, CFAP65, RPL7A, RLIMP1, N4BP3, ZNF598, IGHV1OR15-9, BCL9L, H4C16, LYG1, CDR2, SPPL2B, GRIN2D, MIPEPP2, ST6GALNAC2P1, TSGA13,
KDM4B, GPATCH1, ST13P18, MATN1, CBX5P1, DEFB109B, ADM2, MTCYBP10, DVL1, RPL4, WASH5P, SCAND3, CSPG4P11, OR9Q1, FBXL22, ATG101, GPR79P, PINK1, HMGB2P1, RPL23A, CDC42EP3P1, DGKZP1, TRIM41, RXFP3, B4GALT3,
FOXK1, GRIP2, H2AC19, NOP9, OR7A3P, REG1CP, PRR12, EEF1A2, ADAM15, TTL, FAM86KP, KLF14, ANKRD34A, FIZ1, OR5BK1P, USH1G, RPS8, AK4P6, H4C2, PITPNM2, PFN1P3, SCAMP1, SNX18P12, ADGRF3, RPS4XP13,
PHKA1P1, ADPRM, IGHV4-28, ESRRAP2, RPL17, H3-7, RGL4, FOXO6, CHRNA10, UST, OR6K6, USP17L16P, EEIG1, OR1E3, SHANK1, OXCT2P1, BCAS3, USF1, OR4D7P, ITSN2, RAD1P2, NUDT4B, NUDT4P2, H4C5, UBE2FP3,
METTL1, PRSS58, VPS51, ATXN7L2, MAZ, CELP, AP5B1, HINT3, SNX18P1Y, PUS1, ATP5MC3, NAV3, RPL3, SNX18P13, UBQLN4, BMS1P7, TRIM43CP, HSF1, GOLGA2P10, HDGF, ZSWIM8, CACNA1H, FBXL17, IPO7P1, RCC1,
IRGC, PCBP2, SYT14P1, WRAP53, EFCAB9, FAM91A1, DBX1, KRT8P51, OR10J2P, PRMT6, GLUD1P6, CUL3, PFAS, PAQR5, SCUBE2, OR52H2P, DUXAP9, ANP32BP1, FAM91A3P, CELA3A, TYW2, NHSL3, H2BP2, UBE2D3P3, SYNM
